Transcription factor: HOXA3 (homeobox A3)
Species: Homo sapiens
Database: ChEA3 tissue library, urinary
Content: genes co-expressed with the factor in samples of this tissue

Co-expressed genes (300):
HOXA4, HOXA5, SIX5, NR2F1, HOXB5, HOXC10, HOXA2, HOXC6, HOXC5, HOXC4, HOXD10, CNTFR, NR2F2, EYA1, HOXB6, HOXD9, COL9A1, PAX2, UNCX, HOXD4, B4GALNT4, ARHGAP33, SMO, FOXC2, HOXA9,
PIANP, SSBP3, REC8, PLEKHG4B, FBN3, TRPM5, LYPD1, PLPPR3, RP11-1212A22.4, HOXA10, C20orf96, PCBP4, HOXD11, SIX2, BAHCC1, MMP23B, PABPN1, CRTC1, ATXN7L2, TRABD2B, CH17-5A7.1, ZBTB46, COL9A2, TTC28, ECEL1,
HOXC9, SMARCD3, GPR173, NCAM1, C1QTNF4, CDH24, RTL5, PTOV1, SLIT1, ATAT1, ST8SIA2, NNAT, ANO8, SCX, ROR2, CCDC74B, AKAP8L, NPIPP1, EFS, CDK3, EVL, BMPER, EHMT2, AC009336.19, BCL7A,
MDK, ZSCAN1, TRIL, MEOX1, ELAVL4, RRP7BP, TMEM178A, SHD, MAGED4B, PCED1A, PRRT2, COL2A1, DENND6B, HOXC8, HOXB4, SAMD11, SOBP, TSPOAP1, NOVA1, SSBP4, HOXB3, PLEKHG2, AUTS2, WT1, MIB2,
IP6K2, CHRNA7, KCNN1, COL13A1, ZNF362, UNC5C, UNK, ATN1, ZNF385C, SHISA8, MEIS2, TCF7L1, JUND, UBALD1, KMT5C, IL11RA, MEX3A, COL26A1, MEIS1, TGIF2, SRF, EBF4, ZNF423, ITGA8, GABBR1,
FGF17, PRR36, MXD3, HOXD3, TMEM100, NLGN2, CCDC154, DLG4, TSC2, HEXD, CROCC, KCNE5, ZDHHC8BP, DNM1, GIGYF1, WASF3, AGER, GDNF, CDH20, MAPK8IP1, PCDHGC3, RP13-608F4.5, AC138969.4, HOXA6, BRSK1,
FAM193B, GNB3, RP11-231C14.4, CITED1, MATCAP1, ARGLU1, SHC2, LUC7L, RP11-57G22.1, BGLAP, UPF3A, SOX12, PTMS, KLHL14, ADGRL1, RBM4B, SF1, RP11-697E2.9, TTC24, RHPN1, CDK10, RFX1, H1-10, KCNH2, MAP2K7,
KDM2B, LUC7L3, RP11-524C21.1, PKDCC, DDAH2, LMX1B, RP11-129O7.2, MSI1, TCF7L2, OR7E28P, SPPL2B, CTXN1, TEN1-CDK3, NPIPA1, RNF44, RSPO1, DPP6, PCDH15, SH2B1, MFAP2, SEPTIN6, IKZF4, YPEL1, CLASRP, DPYSL4,
H2BW2, FGD1, SLC22A17, SYNGAP1, PDCD7, LPAR2, DMPK, BICRA, MEF2B, CEP131, HOXB2, BRICD5, NOL4L, FUS, CTD-2521M24.13, NPIPA7, LRRC4B, RP11-213G2.5, DTX3, ZFTA, FIZ1, BOC, CES5AP1, CXXC5, DENND5B,
NPAS4, MAMSTR, SCNN1D, TJAP1, CPXM1, RP11-96L14.8, DISP3, DGKK, ABCD4, LRCH4, ITM2C, CCDC74A, FAM171A2, SRRT, SPSB3, CHRNA1, INTS15, RP13-395E19.4, GTF2IRD1, PLA2G4B, SPSB4, ACIN1, USP42, TEAD2, CYTH2,
JUN, EMID1, ADM5, APBB3, IZUMO4, DMRT3, COL11A2, TRIM45, AL513523.1, AL513523.2, RCN1P2, LRRIQ1, RTF1, CACHD1, MLLT1, PDE6B, GPR162, STAC3, OBP2A, YJU2B, TMEM98, NAB2, GAL3ST3, PACS2, ZBED3,
EGFLAM, ULK1, CTD-2369P2.12, HOXA11, MTA1, CACNA1H, ZNF516, PI4KAP2, EFNB3, NREP, MARCKSL1, NSUN5P2, CSAD, ZNF467, MGRN1, GRAMD1A, HOXA7, KB-1269D1.8, ELFN1, CFAP91, LY6H, ZNF821, DYRK1B, C2CD4C, EGFL8
